diastolic heart failure
Caenorhabditis elegans, Alliance of Genome Resources disease annotations

Heart failure caused by abnormal myocardial relaxation during DIASTOLE leading to defective cardiac filling.

Identifier: DOID:9775
Synonyms: Diastolic Heart Failures
Parent terms: is a congestive heart failure
Evidence codes: IEA electronic annotation

Associated genes (1):
- acn-1 (Inactive angiotensin-converting enzyme-related protein): implicated via orthology, IEA based on ACE (Hsa); IEA based on Ace (Rno)
